# Rhpn2

Organism: Mus musculus
Source: miEAA, miRTarBase mature

microRNAs (6):
- mmu-miR-3073a-5p
- mmu-miR-290a-5p
- mmu-miR-292a-5p
- mmu-miR-1264-3p
- mmu-miR-124-3p
- mmu-miR-3087-3p
